UQCC5 (Homo sapiens): relations recorded in curated interaction databases

UQCC5 interacts with CLEC16A (BioGRID) [PMID 36538041]; ESR2 (BioGRID) [PMID 29509190]; HSCB (IntAct/BioGRID) [PMID 28380382]; RECQL4 (BioGRID) [PMID 29229926].